# Combined oxidative phosphorylation defect type 13

Organism: Homo sapiens
Source: Orphanet rare diseases and associated genes

Combined oxidative phosphorylation defect type 13 is a rare mitochondrial disease due to a defect in mitochondrial protein synthesis characterized by normal early development followed by the sudden onset in infancy of poor feeding, dysphagia, truncal (followed by global) hypotonia, motor regression, abnormal movements (i.e. severe dystonia of limbs, choreoathetosis, facial dyskinesias) and reduced tendon reflexes. The disease course is severe but nonprogressive.

Associated genes (1):
- PNPT1 (polyribonucleotide nucleotidyltransferase 1): disease-causing germline mutation(s), PMID:23084291

Identifier: ORPHA:319514
Parent terms: is a Mitochondrial disorder due to a defect in mitochondrial protein synthesis; is a Neurometabolic disease
